# Carotid Intimal Medial Thickness 1

Organism: Homo sapiens
Source: Rat Genome Database disease ontology annotations
Evidence codes: IAGP association of genotype and phenotype

Genes annotated directly (1):
- PPARG (peroxisome proliferator activated receptor gamma): IAGP from ClinVar PMID:25157153

Identifier: DOID:9005782
Synonyms: CIMT1; IMT1; Intimal Medial Thickness of Internal Carotid Artery
Parent terms: is a atherosclerosis
